# M.vlpaappp

Organism: Caenorhabditis elegans
Source: Alliance of Genome Resources curated wild-type expression

Uterine muscle 2, of lineage M.vlpaappp.

Genes expressed here (1):
- unc-53 (Adapter protein unc-53;Calponin-homology (CH) domain-containing protein): (Nematoda Life Stage, in situ reporter) PMID:12091307

Identifier: WBbt:0004880
Parent terms: is a um2
